POLDIP3 (Homo sapiens): relations recorded in MSigDB transcription factor motif sets

POLDIP3 has its expression controlled by CREB1; E4F1; POU2F1; SP1; STAT5B.